GOBP_MYELOID_CELL_ACTIVATION_INVOLVED_IN_IMMUNE_RESPONSE
Mus musculus, MSigDB 2026.2.Mm, GO biological process

myeloid cell activation involved in immune response

Exact source: GO:0002275

Members (110):
Abr Adora2b Adora3 Anxa3 Bcr Btk Cbl Ccl3 Ccr2 Cd177 Cd300a Cd84 Chga Clnk Crhr1 Cx3cr1 D6Wsu163e Dnase1 Dnase1l3 Dock2 Dysf Enpp3 F2rl1 Fcer1a Fcer1g
Fer Fes Fgr Foxf1 Gab2 Gata1 Gata2 Gkn2 Gnai1 Gnaq Gpr15lg Grn Grp Havcr2 Hmgb1 Hmox1 Ifi35 Ifnb1 Ifng Ighe Ighm Il13 Il13ra2 Il33 Il4
Il4ra Itgam Itgb2 Itgb2l Kars1 Kit Lbp Lilrb4a Lyn Lypd10 Lypd11 Milr1 Mrgprb1 Mrgprb2 Mrgprx2 Ms4a2 Myd88 Myo1f Nmi Nr4a3 Pdpk1 Pi4k2a Pla2g3 Plcg2 Pld2
Pram1 Prkce Ptafr Ptpn6 Pycard Rab44 Rabgef1 Rac2 Rasgrp1 Sbno2 Scn11a Scnn1b Slamf1 Slc18a2 Snap23 Snx4 Sphk2 Spi1 Stx11 Stx4a Stxbp1 Stxbp2 Stxbp3 Sucnr1 Syk
Tac1 Ticam1 Tnf Trem2 Trex1 Tyrobp Unc13d Vamp2 Vamp8 Ywhaz
